# phosphatase inhibitor activity (GO:0019212)

Organism: Mus musculus
Source: miEAA, GO Annotations indirect mature

microRNAs (17):
mmu-miR-200a-3p mmu-miR-425-5p mmu-miR-203-3p mmu-miR-7b-5p mmu-miR-199a-5p mmu-miR-146b-5p mmu-miR-195a-5p mmu-miR-1192 mmu-miR-204-5p mmu-miR-217-5p mmu-miR-22-3p mmu-miR-34a-5p mmu-miR-29b-3p mmu-miR-9-5p mmu-miR-495-3p mmu-miR-340-5p mmu-miR-138-5p
